Organism: Candida parapsilosis CDC317
Source: Gene Ontology annotations
Aspect: molecular function
Evidence codes: IEA electronic annotation

Genes annotated directly (2):
- CPAR2_101840 (RNA-binding signal recognition particle subunit): enables, IEA
- CPAR2_808760 (signal recognition particle subunit): enables, IEA

GO term: endoplasmic reticulum signal sequence receptor activity
Binding to an endoplasmic reticulum signal peptide, a short stretch of amino acids found in a protein that acts as a signal to localize the protein to the endoplasmic reticulum.
Identifier: GO:0030942
Synonyms: ER signal peptide binding
Parent terms: is a signal sequence receptor activity
